Organism: Rattus norvegicus
Source: PathWhiz, Enrichment Map gene sets
Note: members projected from human orthologs

Genes (20):
Aco2, Cs, Dhtkd1, Dlat, Dld, Dlst, Fh, Idh3a, Idh3b, Idh3g, Mdh1, Mpc1, Pc, Pdhb, Sdha, Sdhb, Sdhc, Sdhd, Suclg1, Suclg2

Pathway: 2-Ketoglutarate Dehydrogenase Complex Deficiency
Identifier: PW000525
